Organism: Homo sapiens
Source: Harmonizome dataset GO Biological Process Annotations 2025
Set type: biological process
Association: gene-biological process associations from curated gene annotations
Measurement: association by literature curation

Genes (26):
SMAD3 PDGFB SOX9 LILRB4 NFIB APP SRF TNF NFATC4 PPARD VEGFA RARA RELA PPARA ZNF512B TGFB1 ESR1 NFATC3 HIF1A NCOR2 TWIST1 BMP4 REST PPARG POU5F1
NCOR1

Set: negative regulation of miRNA transcription
Link: http://amigo.geneontology.org/amigo/term/GO:1902894
